# primary pulmonary hypertension

Organism: Rattus norvegicus
Source: Rat Genome Database disease ontology annotations
Evidence codes: ISO sequence orthology; ISS sequence or structural similarity

A chronic pulmonary heart disease characterized by an increase of blood pressure in the pulmonary artery, pulmonary vein, or pulmonary capillaries, among others, has symptoms shortness of breath, dizziness, fainting, leg swelling.

Genes annotated directly (22):
- Acvrl1 (activin A receptor like type 1): ISO from ClinVar PMID:26387786
- Bmpr1a (bone morphogenetic protein receptor type 1A): ISO from ClinVar PMID:28492532
- Bmpr1b (bone morphogenetic protein receptor type 1B): ISO from ClinVar PMID:22374147
- Bmpr2 (bone morphogenetic protein receptor type 2): ISO from ClinVar PMID:10903931; ISO from CTD PMID:25460361; ISS from MouseDO
- Cav1 (caveolin 1): ISO from CTD
- Fbxo32 (F-box protein 32): ISO PMID:23972212
- Fgfr2 (fibroblast growth factor receptor 2): ISO PMID:29722558
- Foxf1 (forkhead box F1): ISO from ClinVar PMID:19500772
- Hdac1 (histone deacetylase 1): ISO from CTD PMID:22711276
- Hdac4 (histone deacetylase 4): ISO from CTD PMID:22711276
- Hdac5 (histone deacetylase 5): ISO from CTD PMID:22711276
- Id1 (inhibitor of DNA binding 1): ISO PMID:20522807
- Kcnk3 (potassium two pore domain channel subfamily K member 3): ISO from CTD
- Mfn1 (mitofusin 1): ISO PMID:23972212
- Mfn2 (mitofusin 2): ISO PMID:23972212
- Mir23a (microRNA 23a): ISO PMID:25815108
- Ptgis (prostaglandin I2 synthase): ISO PMID:32236489
- Rfc1 (replication factor C subunit 1): ISO PMID:37410515
- Ryr1 (ryanodine receptor 1): ISO PMID:23972212
- Smad9 (SMAD family member 9): ISO from CTD; ISS from MouseDO
- Sox17 (SRY-box transcription factor 17): ISO PMID:36919784
- Trim63 (tripartite motif containing 63): ISO PMID:23972212

Genes annotated directly: ISS from MouseDO (4):
- Vip (vasoactive intestinal peptide)
- Pparg (peroxisome proliferator-activated receptor gamma)
- Tnfsf4 (TNF superfamily member 4)
- Adora2a (adenosine A2a receptor)

Further genes annotated to more specific terms (5):
Atp13a3, Capns1, Cps1, Eng, Tbx4

Identifier: DOID:14557
Synonyms: familial primary pulmonary hypertension; heritable pulmonary arterial hypertension; idiopathic and/or familial pulmonary arterial hypertension; idiopathic pulmonary arterial hypertension; idiopathic pulmonary hypertension; idiopathic pulmonary hypertensions
Parent terms: is a digenic disease; is a chronic pulmonary heart disease; is a pulmonary hypertension
Child terms with annotated genes: primary pulmonary hypertension 2 (1); Neonatal Pulmonary Hypertension (1); primary pulmonary hypertension 6 (1); primary pulmonary hypertension 4 (1); primary pulmonary hypertension 5 (1); primary pulmonary hypertension 3 (2); primary pulmonary hypertension 1 (4); primary pulmonary hypertension 7 (1)
